Organism: Homo sapiens
Source: miEAA, miRBase Seed family mature

microRNAs (1):
hsa-miR-662

microRNA set: CCCACGU
